conotruncal defect
Homo sapiens, Harmonizome dataset HPO Gene-Disease Associations

A congenital malformation of the outflow tract of the heart. Conotruncal defects are thought to result from a disturbance of the outflow tract of the embryonic heart, and comprise truncus arteriosus, tetralogy of Fallot, interrupted aortic arch, transposition of the great arteries, and double outlet right ventricle. (Human Phenotype Ontology, HP_0001710)

Link: http://compbio.charite.de/hpoweb/showterm?id=HP:0001710
Set type: phenotype
Association: gene-phenotype associations by mapping disease genes to disease phenotypes
Measurement: association by data aggregation

Genes (82):
SALL4, FANCE, SALL1, COX7B, RNU4ATAC, HOXD13, ALX3, PIGL, DDX11, RAB23, TBX1, PRDM16, ROR2, FOXF1, RBM10, FANCC, EOGT, UFD1, BAZ1B, WASHC5, JAG1, FANCL, CHD7, CITED2, HIBCH,
NOTCH1, GTF2I, COL2A1, CCDC22, KCNAB2, ZFPM2, SLX4, WT1, FANCD2, NKX2-5, FANCI, GATA6, FANCF, EHMT1, FANCB, RBPJ, RFC2, COMT, DOCK6, ARVCF, CLIP2, BRIP1, NKX2-6, RAD51C, FANCM,
SKIC3, GABRD, FIG4, NR2F2, ELN, GJA5, SHH, LIMK1, FOXC2, RPL11, GDF1, ARHGAP31, BRCA2, STRA6, TBL2, ERCC4, RBM8A, SF3B4, PQBP1, GATA5, SKI, GATA4, GP1BB, CFC1, CHRM3,
FANCA, PALB2, FANCG, MKKS, SEMA3E, HIRA, GTF2IRD1
